Organism: Pseudomonas aeruginosa PAO1
Source: Gene Ontology annotations
Aspect: molecular function
Evidence codes: IDA direct assay; IMP mutant phenotype

Genes annotated directly (2):
- liuB: enables, IMP PMID:16517656; IDA PMID:18469096
- liuD: enables, IMP PMID:16517656; IDA PMID:18469096

GO term: methylcrotonoyl-CoA carboxylase activity
Catalysis of the reaction: 3-methylbut-2-enoyl-CoA + ATP + bicarbonate = trans-3-methylglutaconyl-CoA + ADP + 2 H+ + phosphate.
Identifier: GO:0004485
Synonyms: MCCC activity
Parent terms: is a CoA carboxylase activity
